Organism: Caenorhabditis elegans
Source: WormEnrichr library GO Cellular Component 2018
Set type: genes annotated to a Gene Ontology cellular component

Genes (36):
air-1, air-2, atl-1, brc-2, cdc-6, ceh-39, cid-1, coh-1, csc-1, csr-1, dpy-26, dpy-28, drh-3, ego-1, ekl-1, hcp-6, him-3, him-8, klp-19, lin-14, lin-54, mei-2, mlh-1, nol-6, pal-1,
rad-50, rad-51, rec-8, scc-1, sep-1, smc-5, smc-6, syp-4, zim-1, zim-2, zim-3

Gene list: condensed nuclear chromosome (GO:0000794)
